Abnormal dermoepidermal junction morphology
Homo sapiens, Human Phenotype Ontology gene annotations

Any anomaly of the structure of the acellular zone that is between the dermis and the epidermis and which functions to bind the epidermis to the dermis and to serve as a selective barrier allowing the control of molecular and cellular exchanges between the two compartments.

Identifier: HP:0031538
Parent terms: is a Abnormal skin morphology
Child terms with annotated genes: Linear IgG deposits along the epidermal basement membrane zone (1); Abnormal dermoepidermal hemidesmosome morphology (10)

Genes with this phenotype in their diseases (2):
- JUP (junction plakoglobin): Lethal acantholytic erosive disorder (ORPHA:158687, frequent)
- DSP (desmoplakin): Lethal acantholytic erosive disorder (ORPHA:158687, frequent)

Further genes annotated to more specific terms (9):
COL17A1 DST ITGA6 ITGB4 LAMA3 LAMB3 LAMC2 PLEC ZAP70
